# Johanson-Blizzard syndrome

Organism: Rattus norvegicus
Source: Alliance of Genome Resources disease annotations
Evidence codes: IEA electronic annotation

A syndrome that involves abnormal development of the pancreas, nose and scalp, with mental retardation, hearing loss and growth failure. It is inherited in an autosomal recessive manner.

Associated genes (1):
- Ubr1 (ubiquitin protein ligase E3 component n-recognin 1): implicated via orthology, IEA based on UBR1 (Hsa), Ubr1 (Mmu)

Identifier: DOID:14694
Synonyms: ectodermal dysplasia-exocrine pancreatic insufficiency; JBS; malabsorption-ectodermal dysplasia-nasal alar hypoplasia; nasal alar hypoplasia, hypothyroidism, pancreatic achylia, and congenital deafness; nasal alar hypoplasia, hypothyroidism, pancreatic achylia, congenital deafness
Parent terms: is a autosomal recessive disease; is a sensorineural hearing loss; is a imperforate anus; is a intellectual disability; is a exocrine pancreatic insufficiency; is a hypothyroidism; is a ectodermal dysplasia; is a syndrome; is a Growth Disorders
